Organism: Homo sapiens
Source: Harmonizome dataset Reactome Pathways 2024
Set type: pathway
Association: protein-pathway associations from curated pathways
Measurement: association by literature curation

Genes (44):
- ADRM1 (ADRM1 26S proteasome ubiquitin receptor)
- PSMD11 (proteasome 26S subunit, non-ATPase 11)
- PSMB1 (proteasome 20S subunit beta 1)
- PSMB5 (proteasome 20S subunit beta 5)
- PSMA2 (proteasome 20S subunit alpha 2)
- DVL2 (dishevelled segment polarity protein 2)
- PSMD12 (proteasome 26S subunit, non-ATPase 12)
- PSMD14 (proteasome 26S subunit, non-ATPase 14)
- PSMD3 (proteasome 26S subunit, non-ATPase 3)
- PSMA3 (proteasome 20S subunit alpha 3)
- DVL1 (dishevelled segment polarity protein 1)
- PSMD13 (proteasome 26S subunit, non-ATPase 13)
- PSMC5 (proteasome 26S subunit, ATPase 5)
- PSMD8 (proteasome 26S subunit, non-ATPase 8)
- PSMB6 (proteasome 20S subunit beta 6)
- UBC (ubiquitin C)
- PSMC6 (proteasome 26S subunit, ATPase 6)
- PSMB4 (proteasome 20S subunit beta 4)
- KLHL12 (kelch like family member 12)
- PSMA5 (proteasome 20S subunit alpha 5)
- PSMB3 (proteasome 20S subunit beta 3)
- HECW1 (HECT, C2 and WW domain containing E3 ubiquitin protein ligase 1)
- PSMA6 (proteasome 20S subunit alpha 6)
- DVL3 (dishevelled segment polarity protein 3)
- PSMB2 (proteasome 20S subunit beta 2)
- SEM1 (SEM1 26S proteasome subunit)
- PSMC3 (proteasome 26S subunit, ATPase 3)
- DACT1 (dishevelled binding antagonist of beta catenin 1)
- UBB (ubiquitin B)
- PSMC2 (proteasome 26S subunit, ATPase 2)
- CUL3 (cullin 3)
- PSMB7 (proteasome 20S subunit beta 7)
- RBX1 (ring-box 1)
- PSMC1 (proteasome 26S subunit, ATPase 1)
- PSMD7 (proteasome 26S subunit, non-ATPase 7)
- UBA52 (ubiquitin A-52 residue ribosomal protein fusion product 1)
- PSMA1 (proteasome 20S subunit alpha 1)
- PSMD6 (proteasome 26S subunit, non-ATPase 6)
- PSMD2 (proteasome 26S subunit ubiquitin receptor, non-ATPase 2)
- PSMC4 (proteasome 26S subunit, ATPase 4)
- PSMD1 (proteasome 26S subunit, non-ATPase 1)
- RPS27A (ribosomal protein S27a)
- PSMA4 (proteasome 20S subunit alpha 4)
- PSMA7 (proteasome 20S subunit alpha 7)

Set: Degradation of DVL
Link: https://reactome.org/PathwayBrowser/#/R-HSA-4641258
